Organism: Homo sapiens
Source: Enrichr library Rare Diseases AutoRIF ARCHS4 Predictions
Set type: genes associated with a disease
Resource: https://amp.pharm.mssm.edu/geneshot/

Genes (200):
ABCD1, ACSL1, ACSM5, ADGRE2, ADORA2A, AFM, AGXT, ALB, AMBP, AMPD3, ANGPTL3, AP5B1, APOA5, APOBR, APOC1, APOC4-APOC2, APOH, AQP9, ARAP1, ARG1, ASGR2, BCL3, C1QA, C1QC, C1RL,
C2, C3, C3AR1, C4A, C4BPA, C5AR1, C6, C8A, C8B, CCR1, CCR5, CCRL2, CD14, CD163, CD4, CD68, CEBPB, CFB, CFHR5, CPB2, CREG1, CSF1R, CTDSP1, CTSA, CTSB,
CTSZ, CXCL16, CYP27A1, CYP2C8, CYP2C9, CYP2E1, CYP4F3, DHX58, DPYS, EFHD2, EHBP1L1, EHD1, EMILIN2, F11, F2, F7, F9, FCGRT, FGA, FGB, FGL1, FLVCR2, FTCD, FTL, FURIN,
GAA, GBP2, GLYCTK, GPR84, GRAMD1A, GRN, H6PD, HCK, HELZ2, HGD, HLA-A, HPR, HPX, HSD17B6, ICAM1, IFI30, IFNGR2, IL10RA, IL13RA1, IL1RN, IL6R, IRAK2, ITGAX, ITIH1, ITIH3,
ITIH4, KNG1, LACTB, LAMP1, LAPTM5, LGALS9, LILRB2, LILRB3, LILRB4, LILRB5, LITAF, LRG1, MAN2B1, MAP2K3, MAPKAPK2, MAT1A, MBL2, MGAT1, MMP19, MOB3C, MYO9B, NCF2, NFKB1, NFKB2, NINJ1,
NPL, NUCB1, OGFR, ORM1, ORM2, OSCAR, OSGIN1, PAH, PARP10, PFKFB3, PIK3AP1, PIK3R5, PILRA, PLAUR, PLEKHO2, PLG, PRKCD, PROC, PSAP, RAB7B, RELB, RHOG, RNF19B, RP5-966M1.6, RXRA,
SAA4, SBNO2, SDS, SERPINA1, SERPINA4, SERPINC1, SERPINF2, SIGLEC1, SIGLEC9, SIRPA, SLC15A3, SLC22A1, SLC2A2, SLC43A2, SLC66A2, SOCS3, SOD2, SPHK1, SPI1, SPSB1, SQOR, SRC, STAB1, STAT6, STK40,
STX11, STXBP2, TCIRG1, THEMIS2, TICAM1, TLR2, TMBIM1, TMEM127, TNFAIP2, TNFRSF14, TNFRSF1B, TNIP1, TOM1, TPP1, TRAF1, TRIM25, TYMP, TYROBP, UGT2B7, UNC93B1, VASP, VNN1, VTN, XXBAC-BPG116M5.17, ZC3H12A

Set: Hemoglobin SC disease
